HLX (H2.0 like homeobox)
Homo sapiens, ChEA3, GTEx co-expression library

Content: the 300 genes whose expression follows the factor's most closely across GTEx samples

Co-expressed genes (300):
RIN3, GLIPR2, MAP3K3, DPYD, PXN, RFLNB, VASP, SENCR, GIMAP4, GNAI2, SDCBP, RAB32, NUMB, BMX, RARA-AS1, BST1, STX11, DDX60L, DOK1, ZYX, SLC15A3, PGS1, TLR4, FES, EMILIN2,
PYGL, DENND3, PPP1R18, GIMAP1, EMP3, MLKL, PPM1M, CCRL2, ARAP3, NHSL2, SERTAD3, IRAK3, RARA, CARD16, FLI1, ZNF467, GMFG, APBB1IP, SPI1, IL10RB, TNFRSF1A, CARD8, ICAM2, SH2D3C, OSCAR,
RASGRP4, COLGALT1, CSF2RA, LILRB3, NCF4, PELATON, JDP2, TYROBP, RHOG, TRIM21, IRF2, IMPDH1, C5AR2, C1orf162, SECTM1, CASP4, CD33, MIR3667HG, FXYD5, TMEM71, SIGLEC9, ZNF438, MILR1, CYTH4, ITGAM,
SP110, IL17RA, LILRA6, ARPC1B, CKLF, TMEM35B, GIMAP5, ST8SIA4, HCK, VENTX, SIRPB2, GPSM3, TBXAS1, NFE2, CMTM7, GIMAP2, PSTPIP1, FCER1G, IFITM2, NMI, ERICH1, WAS, FCGRT, HLA-E, DYSF,
ARHGAP25, MEFV, ARRB2, VSIR, SIRPB1, CFP, RGS19, SHKBP1, SIGLEC7, ADGRG3, PEAK3, CD300C, MXD3, SIPA1, LY96, ANXA2R, CARD8-AS1, AGTRAP, IFITM1, CD300LF, SELPLG, IFNAR2, H3-3A, MYO1F, ELF4,
MAPK14, FGR, LRRC25, DOK3, TNFSF13B, ARHGDIB, TNFRSF10C, MYD88, SIGLEC5, CARD6, LINC00937, PSMB8-AS1, PRAM1, ZDHHC18, CGAS, ZNF394, TPK1, NCF2, CLEC4A, FCGR2A, B9D2, FPR1, C19orf38, VAV1, KCNE1,
TLR1, CNN2, ALOX5, GPR141, BIN2, FPR2, TNFSF8, FGD3, FUT7, CFLAR-AS1, ADGRE2, RBMS1, APOBR, GAB3, IFNGR2, LILRA2, LITAF, GMIP, IGSF6, QTGAL, RAB43, RNF149, RGL4, BIN3, C3orf86P,
PLEKHO2, NLRP12, HRH2, ST20, ARL11, PIK3CG, PADI4, PLSCR1, RIPK3, TMEM140, S1PR4, FFAR2, IL27RA, IL18RAP, CXCR1, TLR2, SLC12A9, LINC02289, CCR1, C3AR1, ABTB1, LILRB2, LAIR1, ADAM8, SIGLEC14,
NADK, LCP2, RALB, CEACAM21, CSGALNACT2, DEDD, THEMIS2, MFNG, HBB, HCLS1, DPEP2, ALOX5AP, IL4R, CYBA, GLA, NAIP, FERMT3, NLRC4, CSF2RB, TYMP, SP100, LINC02285, AP5B1, TREML3P, TREM1,
CACNA2D4, LINC01270, ALPL, CASP10, ADGRE5, RP2, APOBEC3A, CEACAM4, S100A4, TREML2, RNF135, VIM-AS1, CEBPB, TRIM38, HLA-C, CASP1, STAT5B, RNASEK, LILRA1, TIPE2, CEACAM3, PIRAT1, ITGB2, ITGAX, HACD4,
STK38, VNN3P, ADAP2, JAK3, ARHGAP15, SKAP2, IFNAR1, CHST15, RNF166, FMNL1, JAML, GRAMD1A, ARHGAP9, IL18R1, PIK3R5, FLT3LG, AOAH, GBP2, CPPED1, ISY1, FFAR3, CST7, PPM1F, NCF4-AS1, ICAM3,
SNORD89, IGFLR1, SLC22A4, FLOT2, C14orf93, PTGER2, C16orf54, CSF3R, ZBTB34, TRIM25, SLC11A1, USB1, NRM, GP9, HAUS4, LST1, AQP9, CR1, CLEC4E, S100Z, HBA2, ALPK1, PLBD1, SNX20, FCGR1BP
